Organism: Xenopus tropicalis
Source: Gene Ontology annotations
Aspect: cellular component
Evidence codes: ISS sequence or structural similarity

Genes annotated directly (1):
- prpf31 (pre-mRNA processing factor 31): part of, ISS

GO term: U4atac snRNP
A ribonucleoprotein complex that contains small nuclear RNA U4atac, a heptameric ring of Sm proteins, as well as several proteins that are unique to the U4atac snRNP, most of which remain associated with the U4atac snRNA both while the U4atac snRNP is free or assembled into the U4atac/U6atac complex or into a series of spliceosomal complexes.
Identifier: GO:0005690
Synonyms: snRNP U4atac
Parent terms: is a spliceosomal snRNP complex
